Organism: Homo sapiens
Source: Harmonizome dataset GO Biological Process Annotations 2025
Set type: biological process
Association: gene-biological process associations from curated gene annotations
Measurement: association by literature curation

Genes (14):
- EGFR (epidermal growth factor receptor)
- AREG (amphiregulin)
- CPNE3 (copine 3)
- EGF (epidermal growth factor)
- MYOC (myocilin)
- SRC (SRC proto-oncogene, non-receptor tyrosine kinase)
- PTPRR (protein tyrosine phosphatase receptor type R)
- NRG1 (neuregulin 1)
- TGFA (transforming growth factor alpha)
- CUL5 (cullin 5)
- EREG (epiregulin)
- ERBB2 (erb-b2 receptor tyrosine kinase 2)
- STUB1 (STIP1 homology and U-box containing protein 1)
- PTK6 (protein tyrosine kinase 6)

Gene list: ERBB2 signaling pathway
A series of molecular signals initiated by binding of a ligand to a member of the ERBB family of receptors on the surface of a cell, where the signal is transmitted by ERBB2. The pathway ends with regulation of a downstream cellular process, e.g. transcription. ERBB2 receptors are themselves unable to bind to ligands, but act as a signal-amplifying tyrosine kinase within a heterodimeric pair. (Gene Ontology, GO_0038128)
Link: http://amigo.geneontology.org/amigo/term/GO:0038128
